GO term: cell competition in a multicellular organism
Species: Gallus gallus
Database: Gene Ontology annotations
Description: Competitive interactions within multicellular organisms between cell populations that differ in growth rates, leading to the elimination of the slowest-growing cells.
Identifier: GO:0035212
Parent terms: is a cellular process; is a regulation of growth; part of multicellular organism development
Aspect: biological process
Evidence codes: IEA electronic annotation

Genes annotated directly (1):
- DCAF1 (DDB1 and CUL4 associated factor 1): involved in, IEA
